PMC3091695__F3
Homo sapiens, Harmonizome dataset PFOCR Pathway Figure Associations 2024

Stress-induced pathways in the PVN of the hypothalamus of DBA/2J (A) and C57BL/6 (B) mice (Pathway Figure Optical Character Recognition, )

Study: PMC3091695
Link: https://pfocr.wikipathways.org/figures/PMC3091695__F3.html
Set type: pathway
Association: protein-pathway associations extracted from figures in published literature
Measurement: association by literature curation

Genes (11):
RGS2, NME1, PAK2, TNF, EGF, NFATC1, ADCY2, SPRY2, GNAI2, GNAO1, APP
